Organism: Homo sapiens
Source: miEAA, GO Annotations indirect mature

microRNAs (3):
- hsa-miR-1908-5p
- hsa-miR-199a-3p
- hsa-miR-199a-5p

microRNA set: metal chelating activity (GO:0046911)
